Increased circulating argininosuccinic acid
Homo sapiens, Human Phenotype Ontology gene annotations

An increased level of the non-proteinogenic amino acid argininosuccinic acid in the blood circulation.

Identifier: HP:0032491
Parent terms: is a Abnormal circulating non-proteinogenic amino acid concentration

Genes with this phenotype in their diseases (1):
- ASL (argininosuccinate lyase): Argininosuccinic aciduria (ORPHA:23, frequent); argininosuccinic aciduria (OMIM:207900)
